# lateral meningocele syndrome

Organism: Drosophila melanogaster
Source: Alliance of Genome Resources disease annotations
Evidence codes: IEA electronic annotation

A syndrome characterized by facial anomalies, hyperextensibility, hypotonia, and meningocele-related neurologic dysfunction that has material basis in heterozygous mutation in the NOTCH3 gene on chromosome 19p13.12.

Associated genes (1):
- N (Notch): implicated via orthology, IEA based on NOTCH3 (Hsa)

Identifier: DOID:0111343
Synonyms: Lehman syndrome; LMNS; LMS
Parent terms: is a autosomal dominant disease; is a meningocele; is a syndrome; is a Multiple Abnormalities
